Organism: Homo sapiens
Source: Enrichr library Rare Diseases GeneRIF ARCHS4 Predictions
Set type: genes associated with a disease
Resource: https://www.ncbi.nlm.nih.gov/gene/about-generif

Genes (200):
ABCD1 ACSL1 ADGRE2 ADORA2A AMPD3 ANXA11 AOAH AP5B1 APOBR APOL6 AQP9 ARAP1 ARHGAP27 ARHGAP31 ARHGEF11 ARHGEF2 BCL3 BCL6 C1QC C5AR1 CASP5 CCR1 CCR5 CCRL2 CD274
CD4 CD68 CEBPB CFLAR CHMP4B CHST15 CTDSP1 CTSA CTSS CTSZ CXCL16 CYTH1 CYTH4 DDX60L DHX58 DRAM1 DTX3L EFHD2 EHBP1L1 EHD1 ELF4 ELL EMILIN2 FBRS FCGRT
FLVCR2 FMNL1 FOSL2 FURIN GAA GAK GBP2 GK GNAI2 GNS GPR132 GPR84 GRAMD1A GRINA GRN H6PD HCK HELZ2 HLA-A HLA-E ICAM1 IER3 IFIT3 IFNGR2 IGF2R
IL10RA IL13RA1 IL1RN IL4R IL6R IRAK2 IRF1 ISY1-RAB43 ITGAX KDM6B KHNYN KLF13 LACTB LAMP1 LAPTM5 LCP2 LGALS9 LILRA6 LILRB1 LILRB2 LILRB3 LILRB4 LILRB5 LITAF LRP10
LYN MAN2B1 MAP2K3 MAPKAPK2 METRNL MGAT1 MMP19 MOB3C MSC MVP MX2 MYO9B N4BP1 NADK NAMPT NCF2 NFKB1 NFKB2 NFKBIE NINJ1 NLRC5 NOD2 NPL NUCB1 OASL
OGFR OSCAR PARP10 PARP12 PARP14 PFKFB3 PIK3AP1 PIK3R5 PILRA PIM3 PLAUR PLEKHM2 PLEKHO2 PML PPP1R18 PRKCD PSAP PTPN1 PTPRJ RAPGEF1 RASSF5 RELB RIPK1 RNF149 RNF19B
RNF213 RXRA SBNO2 SECTM1 SIGLEC1 SIGLEC9 SIRPA SLAMF7 SLC15A3 SLC43A2 SOCS3 SOD2 SPHK1 SPI1 SPSB1 SQOR SRC STAT3 STAT6 STK40 STX11 SUSD6 TAP1 TBC1D2B TCIRG1
TEP1 TGFB1 TGOLN2 THEMIS2 TICAM1 TLN1 TLR2 TLR4 TLR8 TMBIM1 TMEM127 TNF TNFAIP2 TNFRSF14 TNFRSF1A TNFRSF1B TNIP1 TOM1 TRAF1 TRIM25 TYMP UNC93B1 VASP ZC3H12A ZNFX1

Gene list: Wilson disease
